# bestrophinopathy

Organism: Rattus norvegicus
Source: Alliance of Genome Resources disease annotations
Evidence codes: IEA electronic annotation

A macular degeneration that is characterized by central vision loss, an absent electrooculogram light rise and a reduced electroretinogram, has material basis in autosomal recessive inheritance of homozygous or compound heterozygous mutation in the BEST1 gene on chromosome 11q12.

Associated genes (1):
- Best1 (bestrophin 1): implicated via orthology, IEA based on BEST1 (Hsa), Best1 (Mmu)

Identifier: DOID:0050662
Synonyms: ARB; autosomal recessive bestrophinopathy
Parent terms: is a macular degeneration; is a retinal disease; is a Hereditary Eye Diseases
